# Serotonin Signaling in the Ciliary Body

Organism: Homo sapiens
Source: Enrichr library Elsevier Pathway Collection
Set type: genes taking part in a curated pathway
Resource: http://www.transgene.ru/disease-pathways/

Genes (13):
- GNA11 (G protein subunit alpha 11)
- GNAI3 (G protein subunit alpha i3)
- GNAQ (G protein subunit alpha q)
- GNAS (GNAS complex locus)
- HTR1A (5-hydroxytryptamine receptor 1A)
- HTR1B (5-hydroxytryptamine receptor 1B)
- HTR1D (5-hydroxytryptamine receptor 1D)
- HTR2A (5-hydroxytryptamine receptor 2A)
- HTR2C (5-hydroxytryptamine receptor 2C)
- HTR7 (5-hydroxytryptamine receptor 7)
- ITPR1 (inositol 1,4,5-trisphosphate receptor type 1)
- PLCB1 (phospholipase C beta 1)
- SLC6A4 (solute carrier family 6 member 4)
